Cell type: Macrophages, Cerebrospinal fluid
Species: Homo sapiens
Database: singleCellBase
Papers: A pathogenic and clonally expanded B cell transcriptome in active multiple sclerosis
Tissue: Cerebrospinal fluid

Markers, PMID 32859762 (2):
APOE, C1Q
